# GUUUUUA

Organism: Gallus gallus
Source: miEAA, miRBase Seed family mature

microRNAs (1):
- gga-miR-6554-5p
